regeneration
Mus musculus, miEAA, miRPathDB GO Biological process mature

microRNAs (12):
- mmu-miR-511-5p
- mmu-miR-34c-5p
- mmu-miR-1949
- mmu-miR-135b-5p
- mmu-miR-582-5p
- mmu-miR-23a-3p
- mmu-miR-449b
- mmu-miR-135a-5p
- mmu-miR-449a-5p
- mmu-miR-449c-5p
- mmu-miR-23b-3p
- mmu-miR-532-5p
